Set: PMC4440459 F16
Species: Homo sapiens
Database: Enrichr library PFOCR Pathways 2023
Study: PMC4440459
Set type: genes read from a pathway figure of a published paper
Resource: https://pfocr.wikipathways.org/

Genes (18):
- ALDH18A1 (aldehyde dehydrogenase 18 family member A1)
- CNN2 (calponin 2)
- DAP (death associated protein)
- DPP4 (dipeptidyl peptidase 4)
- FLNB (filamin B)
- LILRA6 (leukocyte immunoglobulin like receptor A6)
- LILRB3 (leukocyte immunoglobulin like receptor B3)
- PIRA1
- PIRA12
- PIRA13
- PIRA2
- PIRA6
- PIRB
- S100P (S100 calcium binding protein P)
- SMC2 (structural maintenance of chromosomes 2)
- SMC4 (structural maintenance of chromosomes 4)
- STAT1 (signal transducer and activator of transcription 1)
- TPM1 (tropomyosin 1)
